Organism: Homo sapiens
Source: Enrichr library BioPlex 2017
Set type: proteins that physically interact with the named protein or belong to its complex
Resource: http://bioplex.hms.harvard.edu/

Genes (21):
- ACIN1 (apoptotic chromatin condensation inducer 1)
- CCDC9 (coiled-coil domain containing 9)
- CHTOP (chromatin target of PRMT1)
- CPVL (carboxypeptidase vitellogenic like)
- CRIP2 (cysteine rich protein 2)
- DNAJC14 (DnaJ heat shock protein family (Hsp40) member C14)
- EIF4A3 (eukaryotic translation initiation factor 4A3)
- FYTTD1 (forty-two-three domain containing 1)
- KBTBD7 (kelch repeat and BTB domain containing 7)
- MAGOH (mago homolog, exon junction complex subunit)
- NCBP3 (nuclear cap binding subunit 3)
- PNN (pinin, desmosome associated protein)
- POLDIP3 (DNA polymerase delta interacting protein 3)
- PPIG (peptidylprolyl isomerase G)
- PPP2R2D (protein phosphatase 2 regulatory subunit Bdelta)
- RNPS1 (RNA binding protein with serine rich domain 1)
- THOC1 (THO complex subunit 1)
- THOC5 (THO complex subunit 5)
- WDR45B (WD repeat domain 45B)
- ZC3H11A (zinc finger CCCH-type containing 11A)
- ZC3H14 (zinc finger CCCH-type containing 14)

Set: SARNP
